Organism: Homo sapiens
Source: miEAA, miRWalk GO mature

microRNAs (101):
hsa-miR-423-3p, hsa-miR-93-3p, hsa-miR-378a-5p, hsa-miR-504-5p, hsa-miR-23b-3p, hsa-miR-615-3p, hsa-miR-877-3p, hsa-miR-16-5p, hsa-miR-15b-5p, hsa-miR-30a-5p, hsa-miR-182-5p, hsa-miR-99b-5p, hsa-miR-181d-5p, hsa-miR-148a-3p, hsa-miR-145-5p, hsa-miR-766-3p, hsa-let-7f-5p, hsa-miR-361-5p, hsa-miR-15a-3p, hsa-miR-23a-3p, hsa-miR-183-5p, hsa-miR-505-5p, hsa-miR-425-5p, hsa-miR-23b-5p, hsa-miR-196a-5p,
hsa-miR-505-3p, hsa-miR-17-5p, hsa-miR-193b-3p, hsa-miR-30a-3p, hsa-miR-1226-3p, hsa-miR-331-3p, hsa-miR-106b-5p, hsa-miR-301b-3p, hsa-miR-421, hsa-miR-769-5p, hsa-miR-7-5p, hsa-miR-324-3p, hsa-miR-185-3p, hsa-let-7e-5p, hsa-miR-320c, hsa-let-7c-5p, hsa-miR-222-3p, hsa-miR-9-5p, hsa-miR-1260b, hsa-let-7b-5p, hsa-miR-1-3p, hsa-miR-342-3p, hsa-miR-935, hsa-miR-320a-3p, hsa-miR-24-3p,
hsa-miR-130b-3p, hsa-miR-181b-5p, hsa-miR-92a-3p, hsa-miR-671-5p, hsa-miR-3157-5p, hsa-miR-10b-5p, hsa-miR-1295a, hsa-miR-125b-5p, hsa-miR-652-3p, hsa-miR-130a-3p, hsa-let-7a-5p, hsa-miR-181a-5p, hsa-miR-31-5p, hsa-miR-744-5p, hsa-miR-373-3p, hsa-miR-18a-5p, hsa-miR-455-3p, hsa-miR-21-5p, hsa-miR-324-5p, hsa-miR-192-5p, hsa-miR-26b-5p, hsa-miR-128-3p, hsa-miR-760, hsa-miR-93-5p, hsa-miR-34a-5p,
hsa-miR-484, hsa-miR-335-5p, hsa-miR-25-3p, hsa-miR-149-5p, hsa-miR-20a-5p, hsa-miR-98-5p, hsa-miR-155-5p, hsa-miR-215-5p, hsa-miR-1296-5p, hsa-miR-769-3p, hsa-miR-221-3p, hsa-miR-103a-3p, hsa-miR-29a-3p, hsa-miR-124-3p, hsa-miR-186-5p, hsa-miR-423-5p, hsa-miR-22-3p, hsa-miR-375-3p, hsa-miR-96-5p, hsa-miR-30c-5p, hsa-miR-141-3p, hsa-miR-148b-3p, hsa-miR-18a-3p, hsa-miR-19b-3p, hsa-miR-10a-5p,
hsa-miR-454-3p

microRNA set: GO0000288 nuclear transcribed mrna catabolic process deadenylation dependent decay
